Organism: Homo sapiens
Source: Probes & Drugs

Targets (4):
- CSF1R (colony stimulating factor 1 receptor): inhibitor; biochemical pActivity 5.46
- PDGFRB (platelet derived growth factor receptor beta): inhibitor; biochemical pActivity 6.7
- FLT3 (fms related receptor tyrosine kinase 3): inhibitor; biochemical pActivity 7.59
- KIT (KIT proto-oncogene, receptor tyrosine kinase): inhibitor; biochemical pActivity 6.77

Compound: TANDUTINIB
